Organism: Homo sapiens
Source: ChEA3 tissue library, liver
Content: genes co-expressed with the factor in samples of this tissue

Co-expressed genes (300):
CAMSAP2 IQGAP1 BBX PRKD3 GNG12 WDR47 BMPR2 SNTB2 SLFN5 AKAP11 ANKIB1 SLFN12 EXOC6B DNAJC13 RASSF8 ESYT2 ARHGAP31 QSER1 GNB4 PTPN14 TRIO TNPO1 DST PYGO1 LIMA1
FKTN ZFR MAML2 RASA1 ERBIN PALS1 ZNF148 TASOR ICE1 ERC1 PRKCI COG5 TEAD1 ZBTB1 CRYBG3 AKT3 SPIN1 RBMS2 USP47 MYO5A APC STAG1 NEK7 ZEB1 NIN
KCTD9 OLFML2A DIXDC1 TRERF1 TIPARP LANCL1 GOLGB1 CLIC4 SASH1 ANKRD13C SEPTIN10 RNF169 PCDHGA11 PURB CBL RP11-317B17.4 CEP170 KATNAL1 RASAL2 CBX3P2 GTF3C4 PTPN11 ROCK2 SLK WASHC4
DGKH ZMAT3 BTBD1 SH3RF3 SCRN1 TGFBR1 PPP1CB FER RNF182 DIS3 KPNA4 CSDE1 PCDHGB7 SLC4A7 CDK6 NECTIN3 FNDC3B IPO7 CCSER2 TANC2 PANX1 FZD6 CHML AP3B1 ZNF106
RASA2 EMSY NCR3LG1 ZDBF2 SAMD8 DPP8 DDHD2 DOCK1 KIF5B CLASP1 AXL NF1 SACS SMURF2 WWTR1 MID1 TMOD3 SKIL PARVA EIF4G3 SKIC3 SRPX2 ADAM10 RYK MED14
TWSG1 PDE4D JAK1 PREPL ZC3H12C RAB23 RP11-863K10.4 EGFR EPB41L2 POGLUT3 SHROOM4 HRH1 ARB2A TP53BP1 ASXL2 PHC3 GIT2 TAF2 PAM RP11-269G24.7 TWF1 LPCAT1 SYNC RABGAP1 ABL2
PGAP1 BLTP1 RC3H2 NIBAN2 CAPRIN1 SLC71A1 KCTD10 ADAM9 PARP4 ZBTB41 CDK17 TCP11L1 SOCS5 COPB2 TCF12 SVIL NEK11 ATL3 WDR35 GSK3B LSM12P1 RP11-529F4.1 LNPEP DSEL MEF2A
SWAP70 TNKS SIX4 NUAK1 TPM4 HECTD2 ARHGAP21 BBS2 DOCK9 EIF3EP1 RAI14 XRN1 NCOA3 PJA2 TGFBR2 ASAP1 ARFGEF1 ZFC3H1 CSNK1G3 MYOF NAV1 MKLN1 DOCK10 TMEM131 AFAP1
LATS2 LOXL2 MTMR9 EYA4 PALM2AKAP2 FBN2 GK5 SEPTIN2 MAPK6P3 CDH13 SPRED1 UBXN7 SSH1 AHRR PDCD6IP RPGRIP1L WDFY1 RP11-382A20.3 DYNC2H1 CTTNBP2NL ITGA2 PIK3C2A ARL6 RSF1 SPRY3
DDR2 PCNX1 PALLD SYDE1 ITPRID2 AMOTL1 ARID5B KIRREL1 COL8A1 LTBP1 APAF1 ZBTB4 TOGARAM1 MYO1E MINDY2 ZNF654 COPB1 S1PR3 EXOC4 RB1 PFN2 JCAD FRMD6 AC006987.4 EDIL3
XRN2 BTBD8 AHCTF1 ASAP2 ARSJ RP11-622C24.1 PCDHGA12 COL5A2 RAB8B CUL4B PRKAA2 TOGARAM2 RALGAPA1 TRPC1 PDS5B GPR176 MYCBP2 SRGAP2D BZW1 QTRT2 WDFY3 FSTL1 EEIG2 FAM135A HERC4
ERCC6 G3BP2 USP25 CHD9 BNC2 CEP112 ACTR2 WDR41 MYO10 ULBP3 SNX13 NCK1 AC008522.1 CEP85L ATP6V1A VIRMA LMO7 ZFP28 CUX1 ITPR1 RALGAPA1P1 KIAA0825 CAVIN1 KLHL24 FGF2

Transcription factor: ZBTB38 (zinc finger and BTB domain containing 38)
